Organism: Rattus norvegicus
Source: Rat Genome Database disease ontology annotations
Evidence codes: ISO sequence orthology

Genes annotated directly (1):
- Il1rn (interleukin 1 receptor antagonist): ISO PMID:10603133

Disease: Oligoanuria
Oliguria in which there is temporary anuria (complete cessation of urinary flow).
Identifier: DOID:9008413
Parent terms: is a anuria; is a Oliguria
